# hsa-miR-192-5p

Organism: Homo sapiens
Source: Harmonizome dataset MiRTarBase microRNA Targets
Set type: microRNA
Association: target gene-microRNA associations from low-throughput or high-throughput microRNA targeting studies
Measurement: association by data aggregation

Genes (940):
AASDHPPT, ABCA8, ABCB10, ABCC3, ABCG2, ACADSB, ACSF3, ACSL1, ACTR1B, ACTR2, ACVR2A, ACVR2B, ADGRG6, AFAP1L1, AGL, AGO2, AGPAT5, AHSA2P, AKAP11, AKAP7, AKAP9, ALCAM, ALDH5A1, ALDH9A1, ALG10,
ALG10B, AMMECR1, ANAPC10, ANAPC15, ANG, ANKRD13A, ANKRD6, ANLN, ANO6, AP1S2, AP3M2, APC, APOLD1, APPL1, ARFGEF1, ARHGAP11A, ARHGAP19, ARHGAP29, ARHGEF10, ARHGEF26, ARHGEF40, ARL2BP, ARL4C, ASPH, ASPM,
ASRGL1, ATAD1, ATAD2, ATAD5, ATF1, ATG10, ATG4A, ATP10D, ATP1B1, ATP5MG, ATP6V1G1, ATRNL1, ATXN7, B3GALNT1, B3GNT5, B4GALT6, BARD1, BBOF1, BBS7, BCL2, BCL2L13, BCOR, BCORL1, BGLAP, BICD1,
BICRAL, BIVM, BLM, BLTP3A, BMAL2, BMP2K, BMPR2, BORA, BRCA1, BRCA2, BRD3, BRIP1, BRWD1, BTC, BTF3L4, BTNL9, BUB1B, BYSL, C16orf46, C17orf58, C18orf54, C1D, C1orf198, C1orf53, C1QTNF3,
C21orf91, C5orf34, C6orf62, C9orf163, CA13, CA8, CAB39L, CADM1, CADPS2, CAMK4, CASP7, CCDC121, CCDC14, CCDC15, CCDC150, CCDC174, CCDC18, CCDC47, CCL3L1, CCNE1, CCNO, CCNY, CCSAP, CCZ1, CCZ1B,
CD164, CD83, CDC14A, CDC20, CDC25A, CDC50A, CDC7, CDCA4, CDK14, CDKN1B, CDKN2A, CDKN2D, CDKN3, CDON, CEMIP2, CENPA, CENPE, CENPF, CENPI, CENPK, CEP128, CEP19, CEP295, CEP43, CEP55,
CEP78, CERS6, CFL2, CGNL1, CHD7, CHDH, CHM, CHML, CHPT1, CHST12, CHSY3, CIB2, CILK1, CIT, CKAP2L, CKAP4, CKLF, CLIC1, CLIP4, CLK1, CLK4, CLN6, CLSPN, CLSTN1, CLVS1,
CMPK1, CMPK2, CMTM6, CNEP1R1, CNTNAP3, COBLL1, COCH, COPS7A, COQ3, CORO2B, CPSF6, CREBL2, CREBZF, CRK, CRLF3, CSGALNACT2, CTCF, CTH, CTNNBIP1, CTPS2, CUL3, CUL5, CUZD1, CYP24A1, CYP4V2,
DBF4B, DBT, DCBLD2, DCP1A, DDHD1, DDOST, DDX3X, DDX50, DDX54, DEAF1, DEGS1, DEK, DENND1A, DEPDC1, DGCR11, DHCR24, DHFR2, DICER1, DIMT1, DIS3L, DLG5, DLGAP5, DNAJB4, DNAJB5, DNAJB9,
DNAJC19, DNAJC3, DNAL1, DSN1, DST, DSTYK, DTL, DUSP16, DYRK1A, E2F5, E2F8, EAF1, EAF2, ECT2, EDRF1, EEA1, EEF1A2, EFCAB11, EFNB2, EGR1, EHBP1L1, EIF2AK3, EIF2S1, ELL2, ELOA,
ELOVL1, ELOVL5, EMB, EMC1, EMC7, EME1, EML1, ENC1, ENDOD1, ENOSF1, ENPP4, ENTPD3, ENTPD7, ENTREP1, EOGT, EPDR1, EPM2A, EPM2AIP1, EPS8, ERCC3, ERCC4, ERCC6L, ERFE, ERICH5, ERLIN2,
ERMP1, ESCO2, EXTL2, FAAP20, FADS1, FAIM, FAM110C, FAM111B, FAM120AOS, FAM171B, FAM199X, FAM20B, FAM222A, FAM241A, FAM241B, FANCI, FANCM, FAXC, FBN1, FBXO25, FBXO3, FBXO31, FBXO36, FBXO4, FBXO5,
FBXW2, FEN1, FERMT1, FGF2, FHDC1, FIRRM, FKBP15, FLVCR1, FNBP1, FNDC3B, FOS, FOXA1, FUBP1, FZD1, FZD4, FZD7, G2E3, GAB2, GABPB2, GALNT12, GAREM2, GARIN5A, GAS2L3, GATAD1, GATB,
GATM, GCH1, GEN1, GID8, GINM1, GLCCI1, GNRH1, GOLGA6A, GPC4, GPR137C, GPR180, GPR19, GPR37, GPSM2, GRHL1, GRIA1, GRK3, GULP1, HACD3, HADH, HAS3, HASPIN, HAUS3, HBEGF, HCN3,
HCN4, HERC2, HES6, HESX1, HIBADH, HINT3, HJURP, HMGCS1, HMMR, HNF1B, HOOK3, HOXA10, HOXA13, HOXB9, HRH1, HS3ST3B1, HSP90B1, HSPA2, HSPBAP1, HYCC1, HYCC2, HYLS1, ICAM3, ID1, ID2,
ID4, IDI1, IFNLR1, IFRD1, IGDCC4, IGF1R, IL15, IL17RB, IL1R1, IL1RAP, IL6ST, IL7, IMPA1, INIP, INPP5F, INSIG1, IQCC, IQGAP1, IRAK1, IRAK4, IRX4, ITGAV, ITGB1, JADE1, KAT2B,
KATNAL1, KBTBD11, KCNMB4, KCNS3, KCTD12, KCTD15, KDM1B, KDM4D, KHDRBS3, KIAA1143, KIAA1671, KIAA1958, KIDINS220, KIF14, KIF15, KIF18A, KIF20A, KIF20B, KIF23, KIF24, KIF5B, KIF5C, KLF10, KLHL15, KLHL23,
KLHL42, KLHL8, KNL1, KPNA5, KRT18P8, L2HGDH, LAMTOR5, LARP1B, LARS1, LEAP2, LEPROTL1, LGMN, LHFPL4, LHFPL6, LIMCH1, LIMS1, LIN9, LIPA, LMAN1, LMLN, LMNB1, LMNB2, LOC81691, LOXL2, LRIG1,
LRP8, LRRC58, LRRC8C, LRRCC1, LRRFIP1, LRRFIP2, LSM14B, LYPD6, LYRM7, LYSMD3, MACF1, MACIR, MAD2L1, MAN2A2, MANF, MAP1LC3B, MAP3K1, MAP6D1, MAPK9, MBNL3, MCAM, MCM10, MCM3, MCM6, MCM9,
MDM4, MED22, MEIS2, MELTF, METTL9, MEX3B, MIB1, MINDY2, MIPOL1, MIS12, MIS18BP1, MKI67, MMAB, MMP20, MNS1, MOAP1, MOSMO, MPZL1, MRPL13, MRPL43, MRPL50, MRTFB, MSH6, MSN, MSRB3,
MT1F, MT1X, MTDH, MTERF3, MTMR12, MTRFR, MTSS1, MXI1, MYB, N4BP2, NAA20, NAA50, NAB1, NBN, NCAPH, NCBP1, NCBP2, NCEH1, NCOA3, NDE1, NDFIP2, NEDD1, NEIL3, NEK1, NEMP1,
NFIB, NFKBIZ, NFYA, NHLRC3, NHSL1, NIN, NIPA1, NIPAL1, NKRF, NKX3-1, NLK, NMI, NMU, NOB1, NOD2, NOXO1, NPHP3, NPNT, NPTXR, NREP, NRG4, NSD2, NSD3, NSF, NT5M,
NUCB2, NUCKS1, NUDT15, NUF2, NUFIP1, OBI1, ODC1, OGFRL1, OPA1, ORC1, OSBPL10, OSBPL6, OSBPL8, OTUB2, OTUD1, OTUD3, OVOL1, PABPC4, PAFAH1B1, PAK6, PALS1, PANX1, PARM1, PARN, PARP16,
PASK, PAWR, PCDH7, PCGF5, PCOLCE2, PCSK9, PDE2A, PDLIM3, PERP, PGAP4, PGM3, PHC2, PHF10, PHF19, PHF6, PHTF1, PHTF2, PIF1, PIGM, PIGX, PIK3R4, PIM1, PIP4K2B, PITPNB, PITPNC1,
PKP4, PLAGL2, PLAU, PLCE1, PLEKHF2, PLEKHG2, PLK4, PLOD1, PLS3, PODXL, POFUT4, POGLUT3, POLA2, POLQ, POU2F1, PPARG, PPAT, PPM1A, PPP1CA, PPP1CB, PPP1R12A, PPP1R26, PPP2R2D, PPP2R3B, PRADC1,
PRDM4, PRICKLE1, PRIM1, PRIMPOL, PRKAA2, PRKAR1A, PRKD3, PRNP, PRPF38A, PRPS2, PRRC1, PRRG4, PRSS23, PSMC3IP, PSMD6, PSRC1, PTBP2, PTGR3, PTP4A3, PTPRE, PTS, PURA, PXDC1, PXDN, RAB11FIP2,
RAB1A, RAB23, RAB27A, RAB2A, RAB3B, RAB40B, RAB6C, RAB8B, RABGAP1, RACGAP1, RAD1, RAD21, RAD51, RAD54B, RADIL, RADX, RANBP3, RAP1GAP, RASSF8, RB1, RBL2, RBP7, RCBTB2, RCC2, RDM1,
RECQL, REEP1, RET, RFC4, RFLNB, RFWD3, RHOBTB3, RIC8B, RIMKLA, RMI1, RNASE4, RNASEL, RNF141, RNF26, RNF6, RNFT1, RNPC3, ROPN1L, RP9P, RPAP2, RPAP3, RPGRIP1L, RPS6KB1, RRM1, RSBN1,
RSBN1L, RSRC1, RTKN2, RUFY3, SACK1D, SAMD13, SAMD3, SAMHD1, SANBR, SAP30, SARAF, SASS6, SATB2, SAYSD1, SBDSP1, SCD, SCMH1, SCRN3, SEC23B, SEC24D, SEC63, SEMA4D, SENP1, SEPTIN10, SERAC1,
SERTAD4, SETD4, SFR1, SGCB, SGMS2, SGO2, SGPP1, SH2B3, SH3BP4, SIRT1, SIX4, SKA1, SLC16A14, SLC16A6, SLC16A7, SLC19A2, SLC1A4, SLC25A30, SLC25A40, SLC25A51, SLC26A2, SLC35B4, SLC35F3, SLC35G1, SLC39A1,
SLC39A8, SLC39A9, SLC46A3, SLC48A1, SLC68A1, SLC71A2, SLC75A1, SLC7A11, SLC7A2, SLC9A5, SLCO3A1, SLF1, SLF2, SMARCA2, SMARCB1, SMC2, SMC4, SNRPD1, SNX10, SNX13, SOAT1, SOWAHC, SP4, SPAG9, SPARC,
SPATA13, SPCS3, SPIN4, SPRY4, SPTBN1, SRD5A1, SS18, ST3GAL6, STAM, STAMBPL1, STIL, STK17B, STK3, STOX2, STX7, STXBP4, SYNCRIP, SYNGR1, TAF9B, TARDBP, TBC1D22B, TBC1D31, TBL1X, TCAM1P, TCF7,
TCFL5, TCHP, TDG, TDP1, TENT4A, TENT4B, TEX30, TFCP2L1, TFG, THBD, THEM6, THOP1, TICAM2, TICRR, TIFA, TIMCC, TJP2, TLCD5, TMC3, TMED10, TMEFF1, TMEM106A, TMEM164, TMEM169, TMEM17,
TMEM200A, TMPO, TMTC2, TMTC3, TMTC4, TNFSF13, TNFSF13B, TOP1, TOP1P2, TOPBP1, TOR1AIP1, TOR1B, TOR3A, TPGS2, TPM4, TRAF3IP3, TRAIP, TRAPPC2B, TRIB3, TRIM23, TRIM59, TRIM68, TRIP13, TROAP, TRPC1,
TRPV1, TSLIG2, TTF2, TTK, TTPA, TUBGCP3, UACA, UBASH3B, UBE2D1, UBE2D2, UBE2V2, UBE2W, UBIAD1, UBL3, UCK1, UGT8, UNG, UPP1, UQCRC2, USP1, USP12, USP14, USP18, USP34, USP45,
USP54, UVRAG, VANGL1, VASH2, VGLL3, VPS13C, VXN, WDCP, WDR44, WDR47, WDR76, WNK1, WNT3, WWC2, WWC3, XIAP, XK, XPA, XPO1, ZBTB10, ZBTB14, ZBTB18, ZBTB33, ZBTB34, ZBTB6,
ZC3H12C, ZDHHC2, ZDHHC23, ZFP1, ZFP30, ZFYVE28, ZIC5, ZMAT3, ZMYM1, ZMYND11, ZNF114, ZNF165, ZNF184, ZNF200, ZNF215, ZNF226, ZNF230, ZNF248, ZNF263, ZNF267, ZNF273, ZNF320, ZNF346, ZNF385B, ZNF443,
ZNF449, ZNF45, ZNF519, ZNF525, ZNF611, ZNF641, ZNF652, ZNF701, ZNF704, ZNF780A, ZNF823, ZNF85, ZNHIT3, ZSWIM3, ZXDC

Link: http://mirtarbase.mbc.nctu.edu.tw/php/detail.php?mirtid=MIRT006456
